# cellularization cleavage furrow

Organism: Bos taurus
Source: Gene Ontology annotations
Aspect: cellular component
Evidence codes: IBA biological aspect of ancestor; IEA electronic annotation; ISS sequence or structural similarity

A plasma membrane invagination at the site of separation of a multi-nucleate cell or syncytium into individual cells.

Genes annotated directly (1):
- KLHDC8B (kelch domain containing 8B): is active in, IBA | located in, IEA; ISS

Identifier: GO:0110070
Parent terms: is a plasma membrane region
